Compound: ZOLPIDEM TARTRATE
Species: Homo sapiens
Database: DGIdb

Targets (11):
- AR (androgen receptor): DTC
- CYP3A4 (cytochrome P450 family 3 subfamily A member 4): PharmGKB
- CYP3A5 (cytochrome P450 family 3 subfamily A member 5): PharmGKB
- GABRA1 (gamma-aminobutyric acid type A receptor subunit alpha1): modulator, positive modulator; ChEMBL, GuideToPharmacology, TEND, TTD, TdgClinicalTrial
- GABRA2 (gamma-aminobutyric acid type A receptor subunit alpha2): modulator; GuideToPharmacology, TEND, TdgClinicalTrial
- GABRA3 (gamma-aminobutyric acid type A receptor subunit alpha3): modulator; GuideToPharmacology, TEND, TdgClinicalTrial
- GABRB1 (gamma-aminobutyric acid type A receptor subunit beta1): positive modulator; ChEMBL
- GABRG2 (gamma-aminobutyric acid type A receptor subunit gamma2): positive modulator; ChEMBL
- GABRG3 (gamma-aminobutyric acid type A receptor subunit gamma3): TTD
- HSD17B10 (hydroxysteroid 17-beta dehydrogenase 10): DTC
- TSPO (translocator protein): TEND
